Organism: Homo sapiens
Source: CellMarker 2.0
Tissue: Epidermis
Condition: normal

Marker genes (5):
- MUCL1 (mucin like 1): experiment (PMID 33287869)
- PIP (prolactin induced protein): experiment (PMID 33287869)
- SCGB2A2 (secretoglobin family 2A member 2): experiment (PMID 33287869)
- KRT19 (keratin 19): experiment (PMID 33287869)
- DCD (dermcidin): experiment (PMID 33287869)

Cell type: Epithelial cell, Epidermis
Cell Ontology: CL:0000066
Papers: Single-cell transcriptome profiling of an adult human cell atlas of 15 major organs. Genome biology 2020 (PMID 33287869)
